Gene set: lymphocytic leukemia cell
Species: Homo sapiens
Database: Harmonizome dataset TISSUES Experimental Tissue Protein Expression Evidence Scores
Description: Leukemia cell of either of two types marked by an abnormal increase in the number of white blood cells (as lymphocytes) which accumulate in bone marrow, lymphoid tissue (as of the lymph nodes and spleen), and circulating blood. (BRENDA Tissue and Enzyme Source Ontology, BTO_0000744)
Set type: tissue
Association: protein-tissue associations by integrating evidence from experimental studies
Measurement: association by data aggregation

Genes (85):
RPL30, ARHGDIB, RPL36A, EEF2, RPS13, RPS11, RPS16, RPS15, RPS19, TMA7, LDHA, RPL41, RPL27A, RPLP2, RPLP1, RPLP0, NUP210L, PCLAF, RPS15A, NPM1, RPS18, TMSB4XP8, RPS5, RPS9, RPS8,
RPL28, RPL24, RPL27, RPL23, TPT1, RPS6, RPS7, SLC25A5, RPL14, RPL11, RPL19, PLEKHA7, FAU, HNRNPA2B1, CCND3, RPS27A, RPL10A, RPL32, CALM2, RPS23, RPS21, RPS28, RPS29, TMSB4X, RPL8,
RPL9, RPL6, RPS25, RPS24, ANP32B, RPL17P9, RPL18A, SNRPD2, TRBC1, TRBC2, YBX1, UBA52, RPL37A, RPL4, RPL5, CHCHD2P9, EEF1B2, RBFOX2, RPL37, EIF1, RPS3A, KIF23, RPL39, EIF3L, LONP1,
NONO, NOP53, RACK1, B2M, H3-5, H2AZ1, TMSB10, UBB, UBC, RPL34
